mitochondrial protein processing
Aspergillus nidulans FGSC A4, Gene Ontology annotations

The peptide cleavage of mitochondrial proteins, including cleavage contributing to their import.

Identifier: GO:0034982
Parent terms: is a protein processing
Aspect: biological process
Evidence codes: IBA biological aspect of ancestor; IEA electronic annotation

Genes annotated directly (4):
- atp23: involved in, IBA
- ANIA_00747 (mitochondrial processing peptidase): involved in, IEA
- ANIA_01104 (mitochondrial-processing protease subunit alpha): involved in, IEA
- ANIA_04557 (ATP-dependent metallopeptidase FtsH/Yme1/Tma family protein): involved in, IBA
